Organism: Homo sapiens
Source: DSigDB
Evidence: PubChem bioassay activity

Targets (8):
- DAGLB (diacylglycerol lipase beta)
- FASN (fatty acid synthase)
- PAFAH2 (platelet activating factor acetylhydrolase 2)
- PLA2G7 (phospholipase A2 group VII)
- TDP1 (tyrosyl-DNA phosphodiesterase 1): Potency 18.3564 uM
- TNNC1 (troponin C1, slow skeletal and cardiac type)
- TNNI3 (troponin I3, cardiac type)
- TNNT2 (troponin T2, cardiac type)

Compound: orlistat
